Organism: Homo sapiens
Source: KEA3, HIPPIE library
Content: binding partners from HIPPIE

Interacting proteins (12):
ACSL3, CDK5R1, CSN1S1, DLST, GABARAPL2, HEATR1, HNRNPC, MAGI2, MAP2, NUP205, TTBK2, YWHAG

Kinase: TTBK1 (tau tubulin kinase 1)
